Disease: oligodendroglioma
Species: Homo sapiens
Database: Rat Genome Database disease ontology annotations
Description: A relatively slow-growing glioma that is derived from oligodendrocytes and tends to occur in the cerebral hemispheres, thalamus, or lateral ventricle. They may present at any age, but are most frequent in the third to fifth decades, with an earlier incidence peak in the first decade. Histologically, these tumors are encapsulated, relatively avascular, and tend to form cysts and microcalcifications. Neoplastic cells tend to have small round nuclei surrounded by unstained nuclei. The tumors may vary from well-differentiated to highly anaplastic forms. (From DeVita et al., Cancer: Principles and Practice of Oncology, 5th ed, p2052; Adams et al., Principles of Neurology, 6th ed, p655)
Identifier: DOID:3181
Synonyms: oligodendroblastoma; oligodendroblastomas; oligodendroglial neoplasm; oligodendroglial tumor; oligodendrogliomas; well differentiated oligodendroglioma
Parent terms: is a high grade glioma
Child terms with annotated genes: anaplastic oligodendroglioma (1)
Evidence codes: EXP inferred from experiment; IAGP association of genotype and phenotype; IEP expression pattern; ISO sequence orthology

Genes annotated directly (14):
- ATRX (ATRX chromatin remodeler): IAGP from ClinVar
- CAMK2B (calcium/calmodulin dependent protein kinase II beta): disease progression, ISO PMID:15750623
- CIC (capicua transcriptional repressor): IAGP from ClinVar; IAGP from ClinVar PMID:21817013
- DTX1 (deltex E3 ubiquitin ligase 1): EXP from CTD PMID:21127729
- EGF (epidermal growth factor): susceptibility, IAGP PMID:17473192
- GDNF (glial cell derived neurotrophic factor): EXP from CTD PMID:19138852
- GFOD3P (Gfo/Idh/MocA-like oxidoreductase domain containing 3, pseudogene): EXP from CTD PMID:20477830
- HES1 (hes family bHLH transcription factor 1): EXP from CTD PMID:21127729
- HEY1 (hes related family bHLH transcription factor with YRPW motif 1): EXP from CTD PMID:21127729
- IDH1 (isocitrate dehydrogenase (NADP(+)) 1): EXP from CTD PMID:20160062
- IDH2 (isocitrate dehydrogenase (NADP(+)) 2): EXP from CTD PMID:20160062
- MGMT (O-6-methylguanine-DNA methyltransferase): IAGP PMID:15455350
- PTGES3 (prostaglandin E synthase 3): IEP PMID:19347995
- RB1 (RB transcriptional corepressor 1): disease progression, IAGP PMID:15970925
